Organism: Mus musculus
Source: Gene Ontology annotations
Aspect: cellular component
Evidence codes: IDA direct assay; IEA electronic annotation; ISO sequence orthology; NAS non-traceable author statement

Genes annotated directly (6):
- Adgrv1 (adhesion G protein-coupled receptor V1): located in, IDA PMID:16775142; IDA (part of cochlea) PMID:17295842; IDA PMID:20502675; IDA (part of cochlear inner hair cell; part of cochlea) PMID:24334608; 2 more
- Anks4b (ankyrin repeat and sterile alpha motif domain containing 4B): is active in, IEA; ISO
- Myo7b (myosin VIIB): is active in, ISO
- Pdzd7 (PDZ domain containing 7): located in, IDA (part of cochlear inner hair cell; part of cochlea) PMID:24334608; IDA (part of cochlear outer hair cell; part of cochlea) PMID:24334608; IDA PMID:26401052; IDA PMID:27525485
- Ush2a (usherin): is active in, IEA; ISO | located in, NAS PMID:16301217; IDA PMID:20502675; IDA (part of cochlear inner hair cell; part of cochlea) PMID:24334608; IDA (part of cochlear outer hair cell; part of cochlea) PMID:24334608; 2 more
- Whrn (whirlin): located in, IDA PMID:20502675; IDA (part of cochlear inner hair cell; part of cochlea) PMID:24334608; IDA (part of cochlear outer hair cell; part of cochlea) PMID:24334608; IDA PMID:26401052; 2 more

Complexes and other annotated entities (1):
- USH2 complex: located in, IDA PMID:26401052

Further genes annotated to more specific terms (2):
Ush1c, Vezt

GO term: stereocilia ankle link
A stereocilia coupling link that is composed of a fine filament present in developing stereocilia that couples the bases of individual stereocilia to one another. They are not present in mature stereocilia.
Identifier: GO:0002141
Parent terms: is a stereocilia coupling link
Child terms with annotated genes: stereocilia ankle link complex (6)
